# CAMK4

Organism: Homo sapiens
Source: miEAA, NPInter mature

microRNAs (31):
hsa-miR-129-2-3p, hsa-miR-1290, hsa-miR-30a-3p, hsa-miR-30b-3p, hsa-miR-30c-1-3p, hsa-miR-30d-3p, hsa-miR-30e-3p, hsa-miR-3163, hsa-miR-33a-3p, hsa-miR-409-3p, hsa-miR-4328, hsa-miR-450b-3p, hsa-miR-499a-3p, hsa-miR-507, hsa-miR-514a-3p, hsa-miR-514b-3p, hsa-miR-545-3p, hsa-miR-548a-5p, hsa-miR-548b-3p, hsa-miR-548c-3p, hsa-miR-548d-3p, hsa-miR-548h-5p, hsa-miR-548i, hsa-miR-548j-5p, hsa-miR-548k,
hsa-miR-548l, hsa-miR-548n, hsa-miR-548t-5p, hsa-miR-548w, hsa-miR-557, hsa-miR-559
